Disease: non-syndromic X-linked intellectual disability 106
Species: Rattus norvegicus
Database: Alliance of Genome Resources disease annotations
Description: A non-syndromic X-linked intellectual disability that has material basis in hemizygous mutation in OGT on chromosome Xq13.1.
Identifier: DOID:0080240
Synonyms: INTELLECTUAL DISABILITY, X-LINKED 106; MRX106; XLID106; X-linked intellectual developmental disorder 106; X-linked mental retardation 106
Parent terms: is a non-syndromic X-linked intellectual disability
Evidence codes: IEA electronic annotation

Associated genes (1):
- Ogt (O-linked N-acetylglucosamine (GlcNAc) transferase): implicated via orthology, IEA based on OGT (Hsa), sxc (Dme)
